regulation of tubulin deacetylation
Danio rerio, Gene Ontology annotations

Any process that modulates the frequency, rate or extent of tubulin deacetylation. Tubulin deacetylation is the removal of an acetyl group from a protein amino acid.

Identifier: GO:0090043
Parent terms: is a regulation of protein deacetylation
Regulates: regulates tubulin deacetylation
Aspect: biological process
Evidence codes: IGI genetic interaction

Genes annotated directly (2):
- hdac10 (histone deacetylase 10): acts upstream of or within, IGI with ZFIN:ZDB-GENO-230613-13 PMID:34268305; IGI with ZFIN:ZDB-GENO-230613-15 PMID:34268305
- sirt2 (sirtuin 2 (silent mating type information regulation 2, homolog) 2 (S. cerevisiae)): acts upstream of or within, IGI with ZFIN:ZDB-GENO-230613-14 PMID:34268305; IGI with ZFIN:ZDB-GENO-230613-15 PMID:34268305
